# epidermis morphogenesis

Organism: Danio rerio
Source: ZFIN single-gene phenotypes, by affected structure or process
Aspect: biological process

The process in which the anatomical structures of the epidermis are generated and organized. The epidermis is the outer epithelial layer of an animal, it may be a single layer that produces an extracellular material (e.g. the cuticle of arthropods) or a complex stratified squamous epithelium, as in the case of many vertebrate species.

Genes whose perturbation gives this phenotype (3):
- abca12 (ATP binding cassette subfamily A member 12): (disrupted) WT + MO1-abca12 ZDB-PUB-110811-13
- kank3 (KN motif and ankyrin repeat domains 3): (decreased process quality) WT + MO1-kank3 ZDB-PUB-120306-19
- snap29 (synaptosome associated protein 29): (disrupted) WT + MO1-snap29 ZDB-PUB-110811-13

Identifier: GO:0048730
Parent terms: is a morphogenesis of an epithelium; part of epidermis development
